Gene set: hsa-miR-767-5p
Species: Homo sapiens
Database: Harmonizome dataset TargetScan Predicted Conserved microRNA Targets
Link: http://www.targetscan.org/cgi-bin/targetscan/vert_70/targetscan.cgi?mirg=hsa-miR-767-5p
Set type: microRNA
Association: target gene-microRNA associations predicted using conserved miRNA seed sequences
Measurement: association by computational motif search

Genes (458):
DCC, MBTPS2, ARPP21, NLK, CACNA2D3, RPS6KB1, DDX5, SCAI, NAP1L5, BASP1, PLEKHG3, KLF2, LYSMD3, CXADR, SLC35F3, HMGCS1, SMAD6, TCEAL4, GARIN6, SEMA3C, GRIA3, ZNF644, IFT70B, FBN2, ADAMTS3,
CTSK, TMEM236, MTRNR2L1, LRRC8B, DAZAP2, COL4A4, VHL, SLC5A7, FGF9, TTC9, SELE, HAPLN3, GRIP1, SDC2, MEX3B, CSDE1, PAPOLG, RAI14, USP34, MB21D2, PRKAB2, DOP1A, GRK2, STMP1, SERTAD2,
IREB2, CRISPLD1, COL3A1, MXD1, PXYLP1, IFI30, OVOL2, COL11A1, BMPR2, ADAM12, CLDN11, PPP1R15B, SBNO1, NRG1, BCL11A, GPATCH2, EIF2S1, CPS1, HMCN1, CD244, RNF19A, CCSAP, MLF1, GXYLT2, SESTD1,
SEC63, DLX5, KCNK10, HIPK1, DBT, LOX, MEST, HOXA10, COL2A1, MOSMO, COL4A1, MORF4L2, ELN, MYCN, STK38, SLC16A14, HS3ST3B1, UVRAG, HBP1, MBTD1, CBLL1, FAM135B, GPX7, KIF26B, STMN2,
SNRK, SETDB2, DMRTB1, DNMT3A, COL4A5, METAP2, PMP22, NFIA, ISG20L2, CMPK1, SNX24, COL1A2, STIM2, OPCML, CBFA2T2, GSTA4, KLHL28, ARK2N, TET2, FOXJ2, TMTC3, PPP1R13B, N4BP2, COPS7B, GNB4,
BLMH, GMFB, NECAP1, CPSF7, PURG, NASP, SIPA1L2, TRANK1, COL6A3, UBE2Z, COL5A3, OTUD7A, PAN2, FUT8, GRM5, BNC2, EML6, ADAMTS2, UBE2K, RAP1B, IGF1, MAP3K2, CCNYL1, FBN1, UBTD2,
NREP, SLC36A1, TLCD4, SLC7A11, PCLAF, REV3L, WIPF1, TNFAIP3, RNF39, MYO1D, ATP2A2, NEFM, INPP5A, SUN1, GOLGA1, CUEDC1, SMAP1, CDH5, TLL1, GGCT, LPIN2, ISL1, USP6NL, PIK3C2A, PPP4R3B,
CHIC2, SRSF3, NAV2, ZC3H4, C11orf24, RIOK3, TRIM63, NUAK1, WDR26, DIP2C, ADRB1, INSIG1, FNDC5, SVEP1, TRIB2, ATXN1, LMTK1, OTUD3, ADAM19, COL21A1, EVA1A, RNF141, NANOS1, SNX13, KLF12,
CISD1, N4BP2L1, ADAM17, MARCHF1, HYCC2, SOCS2, BACH2, FAF2, ADAMTS17, IFFO2, NONO, GARRE1, SMARCAD1, CUX1, NAPB, TMEM169, AHR, LRP6, PDXDC1, PTP4A1, ANKRD52, SMIM13, KLF4, MPL, ZSWIM6,
HHEX, DPYSL5, TGIF2, KCNE4, YTHDF1, WDFY1, TET1, NPAS3, ZNF280C, MAFB, SNX1, RBM41, COL7A1, FBXL20, ADCY2, EPB41L4B, SENP5, USF3, POLE3, TBL1XR1, STARD9, HIF3A, SOWAHC, RIPOR2, PIK3R1,
EPS15, RPL15, PDGFB, SLC71A2, ADAMTS18, ZC3H12C, DOK6, HAS3, EFNA5, CYCS, ADAMTS7, ANKRD13B, ZDHHC5, FBXW7, DDX3X, TBX15, FURIN, VAPA, GIGYF2, DIXDC1, MAP2K4, IGSF3, KRAS, ARSB, KCNIP2,
COL5A2, SDK1, HMGB1, QTMAN, ARHGAP28, TMEM65, TCEANC2, ARVCF, GRAMD2B, STX16, RRAGD, HDAC7, APPBP2, MIP, ICOS, BAK1, PAFAH1B1, LPCAT3, CDK19, SRGAP3, FGF4, MATCAP2, XKR4, MARK1, QSER1,
HMBOX1, SLC35B2, NCOA3, ZNF346, ANKRD40, AP4E1, ZIC5, PTBP2, OCLN, TDG, DGKD, TMEM87A, CCNL2, CDC7, TFDP2, PPP3CA, SPPL2B, PEG10, XKR6, RNF138, CORO6, NFYB, UBFD1, PARD6B, NEXMIF,
NAV3, NCOA4, PPM1D, COG5, ZFHX4, KPNA6, ADAMTS10, IMPDH1, TNRC18, RIMS1, DMRTA2, ARMC8, GLIS2, ARFGEF2, TMEM86A, NSD1, AGPS, PLAG1, CCDC50, TSPAN3, SH3GLB1, MIDEAS, SIAH3, CSPG4, FZD4,
ZBTB34, FZD5, TARDBP, KLF6, G3BP2, SUB1, WDR81, IPO7, TNRC6B, BHLHE41, OPRL1, PLP1, LDLRAD4, TET3, SCN2B, FOXO3, CLCN5, SOCS6, ZFP91, OTUD4, CD276, ONECUT2, SSC4D, SAP30L, QKI,
KCTD20, FAM216B, PHACTR2, BEND4, TRPS1, SFMBT2, CAMK1D, DIP2B, RIMS4, RNF114, MFAP3, FGD6, BAIAP2, KCNQ4, STX1A, RTL5, PITPNM2, XPO4, KIRREL1, ARRDC4, LIMD1, SLC7A1, PI15, KPNA4, PDK1,
MGA, SCN1A, BRWD1, PCGF3, LIN7C, NCKAP5L, LMNA, SPRY3, ATP2B4, FAM110B, RPRD2, STRN, FOXN3, LSM11, TAOK2, KCNA1, CCND2, DCLK1, PTPN1, PALM2AKAP2, COL19A1, KDM6B, WNT5A, FRS2, KLHDC10,
MAF, NAA50, AFF4, MINAR1, NRAS, ZKSCAN2, MCL1, CAMTA1, UNKL, DLG2, ANK3, RAB22A, NFIB, KDM5A, ACACA, LMLN, MTF1, ARHGEF12, ZBTB40, VANGL1, MIB1, ZFX, SLC25A44, WWTR1, GPR107,
RAP1GAP2, PRP4K, NAV1, IGF1R, RUNX1T1, RTL6, PLXNA4, NDST1
